microRNA set: PIGL
Species: Homo sapiens
Database: miEAA, NPInter mature

microRNAs (3):
hsa-miR-187-3p, hsa-miR-299-3p, hsa-miR-489-3p
